Organism: Rattus norvegicus
Source: Rat Genome Database disease ontology annotations
Further genes annotated only to more specific terms: 3626
Evidence codes: ISO sequence orthology

Genes annotated directly (4):
- Brca2 (BRCA2, DNA repair associated): ISO from CTD PMID:24880342
- Strap (serine/threonine kinase receptor associated protein): ISO PMID:16778189
- Tp63 (tumor protein p63): ISO from CTD PMID:23271742
- Chek2 (checkpoint kinase 2): ISO from CTD PMID:24880342

Disease: squamous cell neoplasm
A cell type benign neoplasm composed_of epithelial cells located in the ectodermal or endodermal cells linking body cavities.
Identifier: DOID:3168
Synonyms: epidermoid cell tumor; squamous cell neoplasms; squamous cell tumor
Parent terms: is a cell type benign neoplasm; is a Glandular and Epithelial Neoplasms
Child terms with annotated genes: acanthoma (3); squamous cell carcinoma (3598); papilloma (72); papillary carcinoma (14)
